positive regulation of epithelial cell proliferation involved in lung morphogenesis
Homo sapiens, Gene Ontology annotations

Any process that increases the rate or frequency of epithelial cell proliferation that results in the lung attaining its shape.

Identifier: GO:0060501
Parent terms: is a positive regulation of epithelial cell proliferation; is a regulation of epithelial cell proliferation involved in lung morphogenesis
Regulates: positively regulates epithelial cell proliferation involved in lung morphogenesis
Aspect: biological process
Evidence codes: IDA direct assay; IEA electronic annotation; ISS sequence or structural similarity

Genes annotated directly (4):
- CDC42 (cell division cycle 42): involved in, IEA
- FGF7 (fibroblast growth factor 7): acts upstream of or within, IDA PMID:9740653
- FGFR2 (fibroblast growth factor receptor 2): involved in, ISS
- SRSF6 (serine and arginine rich splicing factor 6): acts upstream of or within, IDA PMID:23132731
